# coenzyme A transmembrane transport

Organism: Drosophila melanogaster
Source: Gene Ontology annotations
Aspect: biological process
Evidence codes: IEA electronic annotation

The process in which coenzyme A is transported across a membrane. Coenzyme A, 3'-phosphoadenosine-(5')diphospho(4')pantatheine, is an acyl carrier in many acylation and acyl-transfer reactions in which the intermediate is a thiol ester.

Genes annotated directly (1):
- PMP34 (Peroxisomal Membrane Protein 34): involved in, IEA

Identifier: GO:0035349
Synonyms: coenzyme A membrane transport
Parent terms: is a coenzyme A transport; is a purine-containing compound transmembrane transport
